Gene list: ugp2
Organism: Homo sapiens
Source: Harmonizome dataset GeneRIF Biological Term Annotations
Set type: biological term
Association: gene-biological term associations from literature-supported statements describing functions of genes
Measurement: association by literature curation
UDP-glucose pyrophosphorylase 2. The enzyme encoded by this gene is an important intermediary in mammalian carbohydrate interconversions. It transfers a glucose moiety from glucose-1-phosphate to MgUTP and forms UDP-glucose and MgPPi. In liver and muscle tissue, UDP-glucose is a direct precursor of glycogen; in lactating mammary gland it is converted to UDP-galactose which is then converted to lactose. The eukaryotic enzyme has no significant sequence similarity to the prokaryotic enzyme. Two transcript variants encoding different isoforms have been found for this gene. [provided by RefSeq, Jul 2008] (NCBI Entrez Gene Database, 7360)

Genes (3):
GBE1, UGP2, GYS1
